Organism: Macaca mulatta
Source: Gene Ontology annotations
Aspect: cellular component
Evidence codes: IEA electronic annotation

Genes annotated directly: part of, IEA (4):
HTR1B HTR2A HTR2B HTR2C

GO term: G protein-coupled serotonin receptor complex
A protein complex that is capable of G protein-coupled serotonin receptor activity.
Identifier: GO:0098666
Synonyms: G-protein coupled serotonin receptor complex
Parent terms: is a signaling receptor complex
